# Eye-limbal Stromal Cell

Organism: Homo sapiens
Source: Enrichr library Tabula Sapiens
Set type: marker genes of a cell type
Resource: https://tabula-sapiens-portal.ds.czbiohub.org/

Genes (100):
RPL39, APOD, RPL15, SPARCL1, TMSB10, MT-ND4, RPS15, RPL19, RPL21, RPL8, RPS3A, IFITM3, GLUL, RPS13, EEF1A1, RPS29, MT-ND4L, MT-ND2, RPL41, RPL34, LCN1, RPS24, RPL18A, TFPI2, RPL26,
MT2A, RPS3, RPL13A, F5, RPS27, MT-ND1, RPS8, RPL36, RPS18, TPT1, RPL3, RPS21, TIMP1, CST3, RPS9, ITM2B, PTMA, IGFBP7, MT-CO1, IGFBP6, RPS2, MT-ATP6, HSPA1A, VIM, FRZB,
RPL5, RPS23, MT-CO3, RPS4X, RPL28, CLU, CRYAB, RPLP1, RPL9, RPLP2, SERPING1, FTL, CP, RPS6, IGFBP5, MT-ND5, PRELP, JUN, S100A6, B2M, RPL37A, OPTC, RPS27A, RPL37, DCT,
MT-ND3, PTGDS, RPS19, RPS14, HSP90AA1, RPL12, FTH1, RPL32, CD63, RPL7A, RPL11, TIMP3, RPL30, MT-CO2, PLP1, GPX3, RPL35, RPL35A, RPS11, FAU, MT-CYB, RPS28, HSP90AB1, DAPL1, RPL18
